microRNA set: TMEM105
Species: Homo sapiens
Database: miEAA, miRTarBase mature

microRNAs (33):
- hsa-miR-6754-3p
- hsa-miR-342-3p
- hsa-miR-4692
- hsa-miR-412-3p
- hsa-miR-6886-5p
- hsa-miR-3670
- hsa-miR-1825
- hsa-miR-633
- hsa-miR-103a-2-5p
- hsa-miR-6499-5p
- hsa-miR-6837-3p
- hsa-miR-4284
- hsa-miR-1972
- hsa-miR-1911-3p
- hsa-miR-1910-3p
- hsa-miR-4514
- hsa-miR-4645-5p
- hsa-miR-4663
- hsa-miR-4778-3p
- hsa-miR-6511a-5p
- hsa-miR-7160-5p
- hsa-miR-6781-5p
- hsa-miR-519d-5p
- hsa-miR-302c-3p
- hsa-miR-6124
- hsa-miR-24-3p
- hsa-miR-8077
- hsa-miR-4673
- hsa-miR-6089
- hsa-miR-1228-3p
- hsa-miR-1251-3p
- hsa-miR-3178
- hsa-miR-520f-3p
